Set: PMC6151027-12864 2018 5080 MOESM4 ESM.xlsx-Oxidation Of Lipid 40 AR-DEGs-Symbol AR
Species: Homo sapiens
Database: Enrichr library Rummagene transcription factors
Study: PMC6151027
Set type: gene sets mined from supplementary tables of open-access papers
Resource: https://rummagene.com/

Genes (39):
ADIPOR2, PPARA, LCAT, IRS2, ACACA, CYP1B1, SCD, SREBF2, ECHS1, ALDH1A2, POR, SLC22A5, GPAM, SLC27A4, PPARG, EHHADH, HSD17B10, MTTP, FABP1, ADIPOQ, ABHD5, CYP1A2, SIRT1, SERPINF1, ACSL5,
ABCD3, ABCC9, LPIN1, CROT, HADHB, HAO2, CPT1A, PDK4, ALDH1A1, CYCS, ABCD2, LPL, PPARGC1A, FASN
